Transcription factor: ZNF678 (zinc finger protein 678)
Species: Homo sapiens
Database: TransmiR v3, ChIP-seq

Level 1: binding at a predicted promoter (7):
- hsa-mir-12136
- hsa-mir-10396a
- hsa-mir-4485
- hsa-mir-7-3
- hsa-mir-4793
- hsa-mir-1302-10
- hsa-mir-3648-2

Level 2: binding at a promoter supported by high-throughput data (2):
hsa-mir-3680-1, hsa-mir-6859-3
